Organism: Arabidopsis thaliana
Source: AGRIS AtRegNet

DAP-seq targets, PMID 27203113 (2272):
NRAMP1, NPQ4, AT3G14240, EMB3136, TTA1, AT3G08780, RD2, TRS120, AT1G06980, AT5G40020, ATLP-1, AT5G55330, GRP18, AT2G20940, MO1, ATL5, AT1G60020, AT5G22120, PYRB, BUB3.2, AT4G01150, UGT78D1, AT5G28865, COL5, AHL19,
AT3G62570, AT5G06130, AT3G08520, AT1G10850, AT3G07890, VIP1, SPPL5, MTM2, AT1G79870, HKL3, AT1G53640, CYP81F3, AT3G19920, AT1G14780, AT3G06470, AT5G38520, AT1G73120, ASIL2, AT3G08750, HDA08, SLP2, AT3G63270, HB22, AT3G46240, GLK2,
AT1G54095, BBX16, TLP11, DEAR3, AT5G61610, CLE13, AT1G64500, MYB120, AT1G09176, AT1G28140, AT1G05870, RHD2, PLL1, MYC2, AT1G22540, AT1G78830, AT1G69252, UMAMIT45, AT5G01542, OPT7, LCBK2, AT5G01890, ProT3, CYP705A30, AT5G33441,
FLR1, ABI3, PUB38, AT1G73820, UMAMIT10, AT2G46300, TPS4, ATARCA, AT5G65520, AT5G47050, AT5G01030, AGP16, sks10, AT5G59230, AT3G57157, NAC076, AT5G12850, AT5G66455, TMM, ELC, UMAMIT21, PAP15, AT5G40640, GAE2, AT1G70820,
AT1G68400, AT3G33058, AT5G62900, AT1G52415, AT4G23610, AT5G50450, AT1G58235, AT2G13170, TIP2, GSA2, AT1G19230, AT1G50780, AT3G18535, AT3G25270, AT3G47980, CYP86A2, PERK5, AT1G70750, CYP71B9, AT1G75000, AT3G07670, AT3G27590, PREP2, PAP2, AT1G48280,
PPDK, AT4G14100, AT2G20950, SHV2, UGT78D3, AT1G73180, PSBP-1, ATRBP45C, NIR1, AT1G64830, AT5G24735, J11, AT5G37445, AT5G48530, AT4G12520, AT1G49470, GATL6, CLT2, PRF3, AT1G23300, AT4G00520, FUT13, AT4G34950, EXPA10, AT4G10550,
AT3G44400, AT1G03520, LSH10, AT1G31660, AT1G74780, UGT74D1, LSH1, AT5G65925, AGC1.7, NHX5, PAB8, FAC1, AT1G11540, TRM25, AT3G13980, AT5G65570, EXPA14, MED22B, AT2G13110, AT3G53140, AT1G73560, MPL1, DAW1, AT1G01453, AT1G30935,
KNAT7, AT4G24070, ACS9, MEE32, AT2G29210, IBH1, OFP16, AT2G38090, ETO1, EC1.3, AT5G04960, AT1G21975, NRT1.1, AT1G59850, AT5G01320, CBSX5, AT5G63940, PNM1, AT3G51870, PFA-DSP2, AO1, PMT6, AT2G04580, AT3G54510, CRF5,
FTM1, AT1G71520, CYCT1;1, PIPK10, PUP4, C2, AT3G57010, CDPK6, OFP12, AT4G35070, AT1G36070, AT1G72460, AT5G60460, AT3G41979, AT5G14030, KIS, LP1, AT5G08010, AT3G25290, AT3G18800, SIP4, AT3G31312, AT1G49750, AT4G25730, AT2G27290,
NUP155, AT5G18320, AT2G21090, PSBP-2, AT2G46940, AT4G01670, EMB2820, UMAMIT47, CBF1, AT2G28710, AT1G04660, AT2G31790, DDF1, AP2, AT5G13260, MTO1, AT5G21105, FLA2, SDP6, AT4G29930, STP1, SK20, AT3G14060, EDA9, PME3,
PRP4, CAT6, MUR3, ADF9, AT3G09630, AT3G22410, AT4G03460, AT2G20350, IMD2, AT2G41750, AT5G25330, LOX5, AT2G30300, AT1G20030, AT1G75050, ddf2, AT5G55370, PERK13, AT1G28570, AT2G43700, CRK3, AT3G50140, AT1G62370, ABCG19, AT3G09980,
ATL8, AT3G52860, AT3G48490, GA2OX4, KUF1, CYP91A2, AT4G16670, UMAMIT43-psi, AT1G67700, NF-YA2, AT2G27310, AT3G19020, AT4G29700, AT3G15440, AT1G71430, AT4G28990, PME1, LBD11, ATPMEPCRC, AT1G56612, AT1G51310, EMB2766, AT3G06040, AT1G76965, AT3G61420,
HEC3, AT59, AT1G27880, AGL26, AT1G73090, NAC102, AT4G07890, AT3G01940, VPS35C, AT2G05580, APY2, HP6, CYP79C2, AT1G45160, CCR1, AT1G32172, MSH7, MSRA5, AT2G41130, AT2G21580, ILP1, CFM2, AT2G22340, AT1G05540, PAD1,
AT2G01008, NUDX27, AT2G18820, UGP1, PMS1, AT1G49475, AT3G03360, AT4G16410, AT1G43810, AT1G69710, MKK4, AT3G44380, AT1G16080, PLDP1, AT3G12640, ROH1, AT5G49470, FTRA1, AT5G04310, AT2G41640, AT1G53233, TOC75-III, LCR41, AT3G33055, AT4G27350,
AT4G16490, AT1G13160, AT1G23700, PAO3, AT4G23530, SYNC1, AT3G18930, WDR5b, CHAT, AT5G58680, ORP4C, VTC2, AT5G55893, AT2G31090, BAS, AT5G62720, AT3G21215, AT1G12070, AT2G28810, PSAE-1, GH3.1, AT5G55180, BON1, mSFC1, AT1G29760,
AT2G12060, AT5G53030, AT4G19830, EXO70C1, RGL3, AVA-P2, AT1G24310, AT1G77260, AT2G12646, AT5G66558, AT4G35731, TCP9, ABCB9, AT4G04940, AT2G45850, AT1G06760, MYB85, TEM1, RE2, LGO, GAF1, RBOHB, AT1G02813, CKX3, AT1G19320,
PMT5, AT4G38932, CCD8, AT4G37250, GH9C2, AT5G65620, PDLP8, AT1G78410, AT2G37310, AT3G49490, AT1G24320, AT5G47660, SMU1, CHX6A, AT2G37000, AT3G13700, AT3G07320, AT1G03440, AT5G51800, AT3G01630, AT3G59480, TLP7, EMB1873, AT3G12900, AT3G60110,
SAR3, AT3G27270, CXE13, AT4G22760, AT3G58760, AT1G53770, AT2G35570, AT3G51720, EXPA5, AT2G34140, AT1G34150, AT3G44050, AT5G56800, PSAE-2, WRKY70, AT1G52140, HIT1, COBL8, AT5G54870, AT1G15290, AT4G36180, DPBF2, AT1G24350, GNC, AT2G20780,
PDX2, AT5G03140, PR5, AT5G44260, SUS2, AT3G09030, AT2G45870, AT3G29150, AT3G30335, WRKY48, MIRO2, AT5G65900, AT4G36010, AT1G79470, AT3G63540, AT5G01215, AT2G22270, WOX2, CIP8, AT1G72790, AT3G23350, AT5G41920, CYP89A7, AT3G50685, AT3G24130,
AT1G76510, AT3G04500, AT2G17880, CLT3, DEG2, AT2G05300, EMB3135, AT2G24110, AT5G46840, AT5G02850, AT3G57310, AT2G44360, AT3G49900, AT1G21730, AT2G43850, WRKY28, AT1G63570, AT2G35170, AT4G37445, AT2G36950, AT4G38480, AT2G42300, ATAF1, UGT89B1, AT3G03680,
AT1G03103, AT4G03816, APTX, MKK9, RECQL2, AT2G27830, AT4G21437, AT2G35920, AT4G25835, AT3G45230, AT2G32220, AT2G45460, AT5G07950, AT5G11730, DiT2.2, AT2G44770, NVL, AT5G46850, AT5G06830, CRK, EDL3, AT1G05270, AT1G19025, PAE1, CSLD6,
AT3G59980, AT5G67170, AT1G72600, AT3G28330, CYP89A2, CLE4, LHCB4.1, HAM1, AGO2, TRFL9, AT1G17430, AT2G36970, AT5G07490, ABCG39, AT1G45170, DRT100, AT1G77932, HSFB3, EXGT-A3, HON5, AT5G01990, XTH8, OFP1, AT3G16330, GDU3,
CID12, IBR10, AT1G77855, TH1, AT5G57200, AT4G22240, AT2G15630, GA2OX6, MLS, AT1G16510, PHT1;7, PDLP7, AT5G66810, AT1G32420, AT1G77680, ATRER1C1, mMDH1, WUS, TBL38, AT3G24927, PMEPCRF, AT1G78990, RBP47C, DMR6, AT2G32150,
AT5G05025, HTB2, GulLO3, AT5G07030, CSLG3, AT5G10340, HMGA, AT4G17940, AT1G62660, AT1G77200, AT3G48860, AT1G78400, AT3G01516, WRKY14, HCD1, AGL97, MDAR6, TIC21, scpl48, MES5, AT3G05250, CHLM, KUOX1, AT2G36430, AT3G30416,
BIL4, JAZ12, ACI1, ECP63, TFL2, GIK, AT5G59130, CIPK25, AT5G58750, AT2G16800, AT1G09812, AT4G38120, PLAT3, AT3G10720, LYM1, AT2G27580, AT1G77790, TPLATE, AT1G36980, RP2, AT2G26520, ABCG16, AFH14, AT1G61850, SUE4,
AT2G22590, SOS5, APS3, PSK2, AT1G33855, FBA7, AT2G27660, GEK1, AT4G36750, AT1G23790, ALB4, EMB3126, FH6, BG3, DL1D, ACBP4, AT5G19270, PG1, AT2G15830, IPT3, AT1G58050, POR C, AT5G45500, AT2G23390, AT1G49850,
AT3G59068, OS9, AT2G45630, AOX1A, OFP13, At17.1, AT2G30150, SYNC3, AT3G03000, AT2G21195, AT5G02710, AT2G44060, AT5G54300, AT5G60260, AT2G22821, AT1G67328, LNO1, TCP2, PIN1, HTR12, NAC007, AT5G23520, AT1G12064, AT5G43590, HAT9,
CuAO1, AT4G24480, CLV3, AT2G36200, AT4G19190, AFP1, AT2G38450, AT3G13780, EXL2, AT5G32520, GAPCP-1, PRA1.B4, AT2G15880, AT4G36420, AT3G10330, AT2G21480, QKY, UCC3, AT5G17500, AT3G20015, AT4G22530, AT4G01490, AT1G27050, AT1G12630, AT1G31710,
AT2G42760, AT3G60730, AT3G02740, AT2G40760, AT1G13820, CKX2, MSH4, AT4G39795, PIP2E, CAT7, AT5G03110, AT3G18560, AT1G24095, AT1G15840, AT4G23050, AT1G02810, AT1G28680, AT1G78260, CIPK9, PSBY, AT3G25840, AT1G36150, AT4G31460, AT4G38215, AT3G50090,
AT2G23060, FIS1B, AT1G10020, AT3G06630, NIT4, GDPD4, ERF4, AT3G53940, AT3G48120, GAMMA-VPE, AT1G70640, PLP9, AT1G02890, SIP1, AT3G61870, MSS1, AT5G28237, AT4G00030, AT1G33680, SLD1, AT4G39880, AT5G56910, AT5G58930, AT3G04050, AT2G34080,
ML1, AT4G31830, AAP3, CPD, AT3G14960, AT5G10920, SR1, AT1G33110, AT5G11620, BSU1, GGPS6, AT3G60897, AT4G24970, AT3G06130, ELC-Like, MYC3, AT5G16930, AT3G50350, FLA12, AT3G07250, AT2G41870, AT1G30160, AT5G55350, AT1G66870, AT1G52330,
RHS17, AT4G39200, AT1G33440, AT4G15940, AT5G49920, AT1G74410, TCP8, AT5G36210, GATA19, AT1G70985, AT5G26600, GPP1, AMSH3, RHA3B, AT1G21010, AT3G60310, ABCG40, AT2G40250, AT1G19970, AT4G36520, AT1G20410, MYB11, DHAR3, PIRL8, AT3G56200,
AT3G09000, NTRA, AT1G04140, RCAR1, AT4G35150, AT3G15670, PSAH-1, AT3G42180, AT5G16280, AT5G54585, ZFP10, AT1G72810, CB5LP, AT5G37330, FAH1, BBX21, ANT1, PIP1;5, AT4G15980, AT5G35100, AT4G37280, Plsp2A, AT2G18245, RR1, AT1G23040,
WIH1, ENODL4, SUVR4, OGG1, AT3G52760, AT2G10614, UGT85A2, AT3G55720, AT5G51490, AT1G28695, ACD1, CYP71B21, AT2G44925, AT4G25390, AT5G06800, AT5G58900, AT1G31450, NAGS2, AT1G02150, AT1G44191, PUMP1, AT2G37110, YUC11, AT3G59052, AT1G11740,
LBD20, AT5G17910, LCR48, AT4G38340, XTH15, AT3G09930, SOB3, AT1G04445, MAB1, AT1G27210, AT4G36210, AT1G16445, ATSAC1, GH9B1, AT1G13360, AT1G07795, GRP23, AT1G21525, MRD1, AT2G24945, AT1G80000, PRA1.F4, RPS2, TT5, SHV3,
AT5G03795, APM1, AT1G12960, AT2G17860, AT5G50410, CIB1, AT3G11690, AT5G47550, AT5G51670, RHD6, PSY1, AGP25, TLP9, AUX1, sks9, AT4G02370, AT5G24070, AT4G02940, NDT1, SFC, RMI1, BZIP61, NAKR3, AT3G48510, ATS1,
AT4G26830, PP2C5, AT1G56540, ALL1, AT3G41761, VLN4, AHL1, AT2G20590, ASA2, AT5G42280, AT3G27416, AT2G29660, PDE331, AT3G50790, AT4G18030, AT1G73620, AT4G33780, TBL27, AT2G22730, GS1, AT5G14680, ATMND1, Rap2.6L, CHX26, ERF8,
AT2G40085, AT5G14690, NF-YC13, AT5G24870, PGP10, AT5G23680, AT5G23930, AT2G35430, AT5G39570, AT2G34510, AT3G58980, AILP1, ABCG6, AT4G01110, AT2G15410, AT2G43235, AT1G53550, AT3G32896, AT1G35780, IRX3, AT1G72010, AT1G23500, ZIP5, PHYD, ERF7,
NS2, AT1G15140, AT3G02880, AT1G19620, ROPGEF3, LUL3, AT5G03820, AT1G74840, AT2G21190, GAE1, TBL24, AT1G34660, RKL1, AT2G03000, AT5G02140, MGDC, AT3G05470, AT3G19100, AT5G01200, AT2G02880, AT5G60700, AT1G30780, AT5G54560, CYP78A7, AT3G06433,
AT1G27040, AT3G09490, GLP7, WRKY9, pPLAIIIbeta, AT2G33550, AT4G22217, PP2-B11, CSLC6, AT1G56670, PXY, AT3G59300, AT2G34355, AT3G44590, AT2G42750, AT1G23030, AT5G19300, ATL63, AT1G65950, AT5G45640, AHL18, AT2G07806, AT5G66940, AT2G48080, AT1G10880,
ALE1, AT5G10700, AT1G27285, AT3G25700, AT5G59100, AZG2, ATL2, AT4G00390, AT3G18230, AT5G67350, AT1G33290, AT2G25305, VTC5, AT1G55410, AT5G55210, TIM44-1, AT5G67290, BBX13, AT5G53440, AT1G02330, AT5G17070, WRKY35, EIR1, AT1G07200, AT5G44230,
ECI1, AT1G78910, MEB2, AT4G32020, MBD9, WRKY3, AT1G14230, CB5-E, AT5G27990, MOS11, HDA6, AT5G54100, AT1G55390, GGPS4, VCR, 3BETAHSD/D2, PTAC13, GYRB3, AT1G70340, APL, AT2G39270, AT3G06750, AT1G14890, AT3G07440, AT1G53290,
TAAC, AT5G22620, AT3G11800, AT5G51610, AT4G02820, AT2G28920, AT5G50360, RHA3A, AT1G29195, CLPB3, Fes1B, eIFiso4G2, AT5G13140, AT5G16235, PSD1, TPR1, SAC3B, AT3G04010, EXO84B, AT3G06770, AT2G03960, AT3G56030, RBL10, mtLPD2, NRT2.3,
AT2G42770, AT3G60980, EXP3, AT4G13720, AT1G21500, AT3G45880, PFN2, AT1G51350, AT3G48950, AT1G44075, NS1, KMS1, AT2G10330, AT3G17460, AT2G05810, AT3G50420, HDH, AT5G66580, AKRP, FBH3, NCED3, PHT3;2, ABCC7, AT1G31910, AT2G46915,
AT5G22850, TAF12, AT5G64160, AT5G53270, AT4G28005, AT4G34975, AT1G72100, AT3G49645, DEG11, PLC1, AT2G21960, PPCK1, AT1G74120, EIF4G, AT1G73875, SGT, AT3G15780, EDS16, AT4G02090, AT3G06570, AT3G48600, AT1G25510, ICL, PLA-I{beta]2, CSLD1,
AT2G43140, SMT3, AT1G15230, AT1G18440, AT2G37670, AT5G55360, AT4G37895, ICME-LIKE2, RTL2, EMB3143, AT2G24310, AT4G38090, TAFII59, AT5G01210, HPR3, AT3G05990, AT5G24430, BSH, TPR13, RPS17, Y14, AT3G09595, AT1G71530, AGP1, ATI1,
AT1G02710, AT4G16380, NF-YB5, AT3G50340, AT2G35945, AT5G01170, ARP6, AT3G59680, BGLU28, AT4G28380, AT5G18470, AT5G49350, AT4G07950, TCP3, ChiC, AT1G04000, AT1G72210, AT1G65180, RBOHD, GSTF6, PRORP1, AT5G34868, PAL3, AT5G55060, AT1G17744,
AT4G27585, AT3G04550, AT1G49490, ABCB14, AT2G37800, AT1G20790, SPL8, AT5G05230, AT3G47940, RSH2, AT4G02100, RIE1, RLK4, AT1G16870, AT2G36145, AT5G21110, AT2G38180, AT5G11550, AT3G17950, ATGSTF13, AT3G12350, AT1G44080, AT5G17540, TLP-3, AT1G72580,
LARP1c, AT3G06590, AT4G15450, AT1G28640, AT5G15690, BG_PPAP, TTA2, AT1G66660, SAUR21, GAD3, AT5G44060, AT3G09890, AT5G42150, AT3G13229, CSLD4, LEJ2, DAA1, GATL2, AT4G00610, AT3G60320, AT2G28790, AT2G30220, AT1G14270, WPP2, PLT2,
LSH7, MBD6, AT4G15650, AT3G26130, IPT5, TBL45, AT2G20030, AT5G08240, NTL, AT1G08240, TIC, AT3G53990, AT1G09740, AT2G25625, AT3G10810, AT1G48100, PR4, AT3G59940, AT3G05610, AT1G18280, PHS1, SUN1, AT1G48490, AP4.3A, FRB1,
AT3G22230, ASPG1, AT2G05812, AGF1, LARP1a, PHB4, GT18, AT3G28350, MAPKKK18, EXLA3, AT5G55507, CSP41A, AT1G27590, AT1G80610, CSI1, AT1G33250, AT1G29290, AT4G22580, AT4G36988, AT1G23390, AT1G24610, ABCB2, AT5G43040, FUS9, AT2G36030,
AT2G08986, AT2G14846, AT5G51910, HAM3, RDUF2, AT3G18060, AT2G42990, AT2G28480, AT3G08920, AT1G75717, UMAMIT11, PGDH, AT2G36690, AT1G71870, sks7, HA9, PYL2, HCF243, NSI, AT5G24313, CIPK18, AT1G34160, FCLY, ALPHA DOX2, SCR,
AT5G66052, AT1G47370, AT4G19970, AT2G14247, AT3G57120, ABCB18, AT5G50350, AT2G35730, AT4G31250, NPR1, AT5G06490, NRT2.7, BSK1, AT2G20670, AT5G06380, emb1796, AT5G03810, INT3, AT4G11870, BAT1, TCP10, AT1G53610, AT3G26530, AT1G79090, AT3G18950,
AT4G22770, GolS1, AT3G33115, AT1G27000, AT1G50290, PRMT11, AT5G64320, PCN, LAS, AT1G48610, AT1G80580, AT1G18680, RPL, SIRANBP, MEE9, AT1G47271, AT3G25630, IQD19, AT1G11210, AT2G41225, Tic20-II, RBL14, AT3G01705, AT1G68980, AT1G06020,
AT1G73740, ATMRK1, LPA2, AT3G11420, AT2G06140, AT3G10470, AT4G12050, MS5, AT5G20670, AT3G19990, AT5G10770, AT1G72140, AT1G03890, HB28, SUC1, AT1G01990, AT5G47030, AT3G22920, AT1G32890, CLC-F, LUP1, AT1G72800, DET2, A/N-InvD, AT3G57500,
AT3G55690, AT1G21050, EXPB3, AT1G21475, HVA22K, AT1G44224, AT4G39790, AT2G07704, AT5G05550, AT1G28650, AT2G24580, AT4G36370, AT1G68250, BUB3.1, AT1G68570, AT1G67860, ABCG31, AT5G52390, PIN6, AT4G16563, SULTR1;3, AT1G11360, AT5G25800, GSK1, FLA17,
TET15, AT5G17280, AT3G09180, ALS3, AT3G08960, AT5G54569, AT1G78450, AT5G09620, EXPB5, AT1G64590, CLE14, EDA8, AT1G67760, AT1G77400, AT3G19508, AT1G75295, RABA4a, AT4G01400, AT1G76070, OTP86, AT3G62500, PUM3, AT1G09390, RHL2, EXLA2,
AT3G60410, NTRC, AT5G20790, AT3G09060, AT3G27330, BOA, OBP4, AT4G10950, AT2G39980, MC4, GCR1, ACS8, AT3G62200, AT1G36395, PIN7, AT3G58450, AT1G05380, AT1G20530, bHLH39, AT1G02965, AT4G19730, AT5G04970, AT1G35570, STE1, AT3G54366,
AT5G54661, TT4, TCP4, AT1G35560, AT5G07140, REF6, AT4G11040, AT4G06700, AT5G64572, ACT4, AT3G44705, AT5G19540, PKS4, AT2G47970, EXO70H8, AT1G77660, AACT1, TOPII, AT2G31240, QRT3, PD1, AT5G01940, NAC010, EXPA4, AT4G17790,
iqd17, AT4G33230, AT5G23950, AT1G49650, RALFL22, ftsh10, U6-1, ABCF3, AT5G01880, ENODL2, AT5G62280, IAMT1, AT2G36210, PGR3, RHS8, AMT1;3, AT3G15250, AT3G58630, AT5G51140, DIN11, AT3G26590, GL3, GAI, AT3G57280, RAD52-1,
AT5G50860, AT5G56840, AT5G11580, AT2G23672, AT3G63390, AT1G18560, AT2G36680, AT5G58790, AT5G65990, AT2G37530, AT4G26542, AT4G00893, PME38, AAE14, AT3G44326, COL1, AT2G46490, AT5G60615, PIL5, CIP111, ELF7, RPA32B, AT2G45750, AT5G64230, TCP14,
SDH8, AT4G11320, PnsL1, AT3G16660, AT3G53970, ENODL8, HAI3, PHYE, AT2G26380, AT1G61740, AT3G59880, AT5G48710, AT3G09430, GMII, AT3G51670, AT3G04140, AT4G24110, AT2G39670, AT5G59650, AT1G23340, AT3G52605, AT5G46640, AT2G39040, AT2G19385, KAT3,
UGE2, AT4G21770, SAR1, AT4G03890, AT5G05250, AT1G09520, AT2G42150, AT3G12440, VTE1, CYP81D5, KNAT6, AT1G79420, CAMS1, ZIP12, AT3G32465, AT1G78210, AT1G13240, HB4, RGF6, MYB10, AT1G77330, HSP23.6-MITO, AT5G15060, GIL1, AT1G02650,
AT4G12270, AT4G12710, AT2G01410, AT1G10095, AT2G40765, PAB2, AT5G38710, AT3G12590, AT3G55430, ABCG21, SLD2, MYB42, AT2G19120, AT4G11300, AT3G19910, AT2G48030, AT2G47960, CNGC18, AT3G61790, AT4G17420, AT2G38695, MPB2C, AT1G64600, AT3G29644, AT4G28800,
RSR4, EDE1, PUX5, AT1G75360, BT2, ROPGEF12, SEC15B, EFE, AT5G03560, AT5G33533, GATL3, BAC2, QWRF2, AT3G45256, AT3G03990, CCB3, AT2G33680, AT1G06830, RPI2, ENODL1, FNR1, AT3G17130, AT3G63020, AT1G05550, AAP7,
AT2G36220, AT5G18661, SOM, AT4G08867, DAR4, AT3G23170, AT4G33070, AT4G11450, AT3G03270, AT5G25940, CRR6, RSW10, GAMT2, OTP43, AT3G07310, XTH31, AT5G27370, SIRB, EMB3129, FTSH8, AT5G06805, AT4G33550, NEF1, CSY2, AT5G63130,
PRR1, DJ1F, AT3G57590, ASL9, AT4G08740, AT1G31690, AT5G23575, AT3G24600, XTH4, GAMMA CAL1, AT3G60245, TOP1BETA, ADS1, AT3G12370, AT1G06002, CRF6, AT3G16280, LTA2, LTPG2, HTB1, FOLT1, AMR1, AT3G60610, AT5G02640, AT3G49540,
PAP23, AT5G01225, AT2G01029, AT3G25716, PAL2, HCEF1, AT3G54940, AT1G53633, AT1G12160, MGT4, HPL1, E2F3, AT3G04930, AT1G47530, PAA1, AT2G45315, AT3G60200, AT3G49370, AT1G23201, GPAT5, AT1G76250, CYP86A8, AT3G01750, RS31a, AT3G10190,
AT1G04330, AT4G05556, UGP2, AT3G14040, CYP706A4, AT1G14670, LEA4-5, HB34, XYL4, AT4G03405, AT1G11930, FRA8, AT5G20550, AT2G46900, AGO3, AT3G52670, AT1G15830, NTT, AT5G03660, AT2G25760, AT5G53800, AT5G56980, AT1G62422, AT1G30260, AT1G34580,
AT4G03920, RD20, AT2G11890, SKIP16, CHR11, AT3G22070, AT5G38820, MBP2, AT2G41160, AT3G14220, AT1G28390, AT4G22940, PRA1.B3, CIPK5, AT2G01010, AT2G37370, AT1G65230, SEF, NARA5, AT3G14067, AT4G17680, AT2G44940, AT5G44680, AZI1, AT5G20370,
CNGC9, AT1G80130, EDA4, AT2G33847, AT5G06210, AT2G37980, AT3G61180, AT2G38100, AT3G03670, AT5G35631, TAG1, AT5G54095, AT5G11570, SCPL34, AT2G02061, AT1G25360, AT1G70620, AT3G52260, PTP1, AT5G13340, GSL1, BRM, AT1G71000, AT5G22970, AKINBETA1,
GT72B1, AT5G42720, FKD1, NF-YA4, HSD3, CHIA, E1 ALPHA, PEL3, GLDP2, AT3G28412, HAT22, AT1G22350, AT3G50665, GAMMA-TIP, AT5G04680, AT1G66190, AT5G01670, AT1G11220, AT2G28270, IAA7, AT5G40860, AT1G49390, TT7, YCF37, LSP1,
AT4G32220, SKIP5, EMB1135, AT4G08580, AT5G41940, AT1G19960, COL2, AT5G35660, AT1G73940, AT1G25530, AT1G64450, AT2G28080, PGP1, CRF8, EIF4B1, AT4G07408, CAO, MYB16, SYP132, AT2G37730, XSP1, RPN1A, SERPIN1, LRL1, AT1G67340,
AT4G34540, CYP721A1, RLP6, GRP20, TMN1, LRP1, AT1G13350, ROC1, FUC95A, AT2G27900, AT2G40420, AXR1, AT4G07931, AT2G47895, AT1G14330, AT1G31310, AT2G38070, FLA9, AT2G04090, AT2G30830, PYL13, AT4G31360, AT5G44540, MYBL2, AT3G45420,
AT2G21235, AT2G19180, AT2G32000, RPT2a, MAN1, AT2G34540, AT5G59790, UCC2, DIM1A, AT1G54930, iqd21, AT2G42900, BAG1, AT5G31804, AT1G62301, AT5G60190, AT1G19240, PYD4, PIP5K6, PRMT10, HB23, AT5G07960, BSL2, AT1G15250, TIP2;2,
AT1G61080, AT5G20860, AT3G51110, AT1G48960, MLP423, AOC2, CDI, AT4G22620, AT5G19810, AT3G60420, HA5, AT3G20975, NF-YC7, AT5G41580, PA200, AT3G19895, HK3, AT2G22530, AT5G07572, AT4G16150, AT3G41762, AT4G36530, AT2G34585, AT1G71370, AT4G33910,
RAPTOR1, AT1G49580, AT1G69900, AT4G14104, AT5G24370, AT2G01023, PCK2, LUL2, AT1G51580, CHR8, PIN4, PAD2, GH9B6, AT5G13560, AT1G06450, AT2G44430, GGT4, TDT, BGLU47, AT3G17152, YY1, CLC-E, AT4G37690, AT3G12502, TL29,
RPL3B, AS2, NRT2.5, AT4G38810, GRF1, COPT1, AT1G31990, AT1G07480, LAC10, MKS1, PAD4, AT3G57620, AT3G28270, SAHH2, AT4G26180, PLP8, STN8, AT1G30130, TPPI, CBSX4, NAC062, PID, AT5G27690, FLA1, AT4G02555,
AT3G09010, AT1G78020, AT5G16740, AT5G14370, AT1G18191, OVA6, GATA1, AT5G18430, AT2G18400, AT4G24805, AT5G48440, AT5G09430, MPPBETA, AT5G50220, GSL05, AT3G48980, AT3G49630, MAPKKK17, AT5G64090, AT5G23955, SAP, AT4G35655, SERAT2;1, AT5G54400, RALFL19,
SDR5, LHCB2.2, AT4G18670, AT1G75300, AT5G65000, GDU1, AT1G12570, AT3G60270, BBX15, AT5G62930, AT1G52087, AT1G17620, EXO70H3, SWC2, PGM, AT1G55265, AT-HSFB2B, A/N-InvF, AT1G34630, WIN1, JP630, AT4G31630, AT3G57580, AT1G77885, AT5G04390,
AT5G07315, AT5G62650, AT1G03730, AT5G56890, AT3G25577, AT3G13440, AT5G24000, AT1G62820, LOL1, AT1G18460, AT1G78810, RGA1, AT1G04930, PPAN, AT4G28564, AN, LSH6, AT2G47440, ATG6, AT5G43150, PLA-I{gamma}1, AT1G03220, GYRA, WRKY61, AT2G09920,
FBH4, AT4G38760, PFA-DSP4, AT5G11970, EMB1789, AT3G54630, AT3G21290, AT5G01420, AT3G02640, Pol{lambda}, AT1G34315, NHX6, CYP94D2, AT3G21781, AT3G10680, PUP15, AT3G45940, ABCG28, AT5G19170, AT2G04080, PKP-ALPHA, PTR6, AT2G48160, IMK2, AT5G21130,
CKX7, AT4G34270, HAT14, TTL1, AT5G01175, AT2G14400, AT5G66770, PSD3, AT1G72530, LBA1, AT5G23850, GolS3, COS1, AAE7, PERK14, AT5G16230, AT1G67865, AT3G58330, AT3G15930, NPC5, LHB1B1, RP1, AT3G44140, XYP1, AT3G17670,
AT1G15800, EARLI1, RAP2.1, CPK13, AT2G03360, PTAC17, MAP65-8, BAG3, MCM4, AT1G15450, RCF3, PIP5K3, MYB4, AT4G39240, AT3G09580, AT1G08800, AT2G24420, AT1G22960, AT1G02110, WAVH2, AT2G28085, ALIS1, AT3G18145, RGL1, CXE12,
PTAC6, AT5G13100, AT1G20360, XT1, AT1G32740, COAD, AT1G52510, TLP2, AT4G12180, MRPL11, RLT2, CKX4, GLT1, AT4G32460, AT1G29980, AGL99, AT1G01980, AT4G39830, AT4G16260, UDG4, TIP, AT3G29330, LUP2, AT3G60480, AT4G28240,
DIT2.1, PGSIP4, NAP7, AT5G20940, AT5G67020, AT5G14920, AT3G10350, SPL15, AT5G06180, PTAC16, OVA5, AT5G57770, AT1G80850, RAD51C, AT3G25240, AT5G07040, AT5G08500, PDE135, CYP77A4, SLY2, AT5G55580, AT1G06370, CRF7, AT1G25370, AT5G47980,
IAR4, AT3G46260, AT1G76270, AT4G31620, AT2G01720, SDG16, BZR1, TOM22-I, AAP2, ACLA-1, AT1G01320, AT2G45600, MORF4, ERF38, AT5G49138, AT3G62000, LCV3, AT2G01913, GAUT3, AT3G11100, DGK7, AT1G68440, AT1G49380, HBP5, NCED9,
STR16, GDU4, AT3G61720, CID11, AT3G15680, PRF1, AT2G23790, AT1G08340, LTP, AT1G30200, AT2G06770, AT2G43800, AT3G62710, SUC5, LECRKA4.1, AT3G25030, AT5G58400, APRR2, AT3G23370, AT1G05790, AT1G80230, AT2G07811, AT4G30993, SUVH2, EXPA12,
CINV2, AT2G45620, AT4G24610, AT5G57710, AT5G63040, ARO3, AT3G46280, AT4G08250, PHOT1, ELF4-L1, AT1G09230, AT3G17800, AT5G10625, WOX12, AT4G11430, PAL4, AT1G51090, AT1G04778, AT1G20110, TIC110, AT5G05370, ERCC1, AT5G38460, GAMMA CAL2, AT3G12100,
AT2G32170, AT3G15357, DCL1, AT5G49700, AT3G50250, HEC2, AT3G29775, AT3G20200, LFR, AT5G12270, GATA9, AT2G01480, AT4G18340, HVA22H, AT5G42635, AT5G20870, TRP1, AT5G01790, AT5G63240, AT1G67570, AT5G19090, AT1G50659, AT2G04540, AT2G07788, AT2G42920,
AT2G47560, AT2G37200, AT4G01410, RSH4, BGLU43, AT3G25790, AT5G18210, AT2G30230, EMB1241, NDL1, P5CR, HSF4, CSLC12, QSOX2, AT5G19110, AT1G31410, AT1G13340, AT5G57410, AT1G75190, CHB3, AT4G25410, AT1G46552

Transcription factor: RAP2.11 (AT5G19790)
